Organism: Homo sapiens
Source: Harmonizome dataset CTD Gene-Chemical Interactions
Set type: chemical
Association: gene-chemical associations by manual literature curation
Measurement: association by literature curation

Genes (16):
- BIRC5 (baculoviral IAP repeat containing 5)
- CCL2 (C-C motif chemokine ligand 2)
- CCL3 (C-C motif chemokine ligand 3)
- CDK1 (cyclin dependent kinase 1)
- CSF1 (colony stimulating factor 1)
- CSF2 (colony stimulating factor 2)
- CSF3 (colony stimulating factor 3)
- IL12B (interleukin 12B)
- IL1A (interleukin 1 alpha)
- IL6 (interleukin 6)
- PTGS2 (prostaglandin-endoperoxide synthase 2)
- RELA (RELA proto-oncogene, NF-kB subunit)
- SP1 (Sp1 transcription factor)
- TIMP1 (TIMP metallopeptidase inhibitor 1)
- TNF (tumor necrosis factor)
- TNFRSF1B (TNF receptor superfamily member 1B)

Gene set: terameprocol
Link: http://ctdbase.org/detail.go?type=chem&acc=C076852
